Regulator: MED8 (mediator complex subunit 8)
Species: Homo sapiens
Database: RegNetwork

Targets (28):
- ARRB2 (arrestin beta 2)
- CCNC (cyclin C)
- CDK8 (cyclin dependent kinase 8)
- ELOC (elongin C)
- HSPB3 (heat shock protein family B (small) member 3)
- MED1 (mediator complex subunit 1)
- MED11 (mediator complex subunit 11)
- MED12 (mediator complex subunit 12)
- MED17 (mediator complex subunit 17)
- MED19 (mediator complex subunit 19)
- MED20 (mediator complex subunit 20)
- MED22 (mediator complex subunit 22)
- MED25 (mediator complex subunit 25)
- MED26 (mediator complex subunit 26)
- MED27 (mediator complex subunit 27)
- MED28 (mediator complex subunit 28)
- MED30 (mediator complex subunit 30)
- MED31 (mediator complex subunit 31)
- MED6 (mediator complex subunit 6)
- MED7 (mediator complex subunit 7)
- MED8 (mediator complex subunit 8)
- MED9 (mediator complex subunit 9)
- PEX14 (peroxisomal biogenesis factor 14)
- PHYHIP (phytanoyl-CoA 2-hydroxylase interacting protein)
- SNTA1 (syntrophin alpha 1)
- THOC7 (THO complex subunit 7)
- UBALD1 (UBA like domain containing 1)
- USP49 (ubiquitin specific peptidase 49)
